Organism: Mus musculus (genes given as human orthologs)
Source: Harmonizome dataset MPO Gene-Phenotype Associations
Set type: phenotype
Association: gene-phenotype associations from phenotyping studies of knockout mice
Measurement: association by various assays depending on phenotype

Genes (7):
GCLC, RBBP7, CYBC1, SETMAR, NFKBIA, ZNF335, KAZN

Set: decreased cd4-positive, alpha-beta memory t cell number
reduced number of CD4-positive, alpha-beta long-lived T cells with the phenotype CD45RO-positive and CD127-positive, or also described as being CD25-negative, CD44-high, and CD122- high (Mammalian Phenotype Ontology, MP_0010836)
Link: http://www.informatics.jax.org/searches/Phat.cgi?id=MP:0010836
